Organism: Rattus norvegicus
Source: Gene Ontology annotations
Aspect: biological process
Evidence codes: ISO sequence orthology

Genes annotated directly (1):
- Mir185 (microRNA 185): involved in, ISO

GO term: negative regulation of (R)-mevalonic acid biosynthetic process
Any process that stops, prevents or reduces the frequency, rate or extent of (R)-mevalonic acid biosynthetic process.
Identifier: GO:0106108
Parent terms: is a negative regulation of biosynthetic process; is a negative regulation of small molecule metabolic process; is a regulation of (R)-mevalonic acid biosynthetic process
Regulates: negatively regulates (R)-mevalonic acid biosynthetic process
